# imipramine

Organism: Homo sapiens
Source: DSigDB
Evidence: PubChem bioassay activity

Targets (4):
- CYP2D6 (cytochrome P450 family 2 subfamily D member 6 (gene/pseudogene)): Potency 6.3096 uM; Potency 25.1189 uM
- DRD1 (dopamine receptor D1): Potency 14.1254 uM
- EHMT2 (euchromatic histone lysine methyltransferase 2): Potency 25.1189 uM
- TDP1 (tyrosyl-DNA phosphodiesterase 1): Potency 29.8554 uM
